Relations of Homo sapiens TOM1L2 in MSigDB transcription factor motif sets, through Pathway Commons

TOM1L2 has its expression controlled by AR; FOXJ1; FOXO4; HNF4A; MYC; NF1; NR2F2; PITX2; PPARA; SF1; SPZ1.